dental caries
Homo sapiens, DISEASES (Jensen lab), experiments channel; confidence from 1 to 5

A teeth hard tissue disease that is characterized by damage to a tooth that can happen when decay-causing bacteria in your mouth make acids that attack the tooth’s surface, or enamel.

Identifier: DOID:216
Synonyms: carious dentin; Dental caries extending into pulp; Dental caries of smooth surface; Dental caries pit and fissure; Dental Decay; Dental White Spot
Parent terms: is a bacterial infectious disease; is a teeth hard tissue disease; is a Tooth Demineralization

Genes annotated directly: confidence 1, TIGA (126):
AAK1, ADCY3, ALK, ALLC, AMY1C, ARHGEF17, ASCC2, ASPHD1, ATP13A4, BAHCC1, BCAT2, BTN2A2, BTN3A1, BTN3A2, CA11, CDH9, CDIPT, CENPO, CHRNA3, CHRNA5, CHRNB4, CLIP4, CLK2, COLEC11, CRLF1,
CRTC1, DBP, DCDC2C, DMRTA1, DNAJC27, DOC2A, DPM3, EFNA1, EFNA3, EIF2S3B, ELL, ENTREP3, FCHSD2, FGF21, FIMP1, FKBP8, FOXL1, FUT1, FUT2, GBA1, GCNT1, GFPT1, H2BC10, H2BC9, H3C7,
H3C8, H4C6, H4C7, H4C8, HCN3, HIRIP3, HOXB1, HOXB2, HOXB3, HOXB4, HOXB5, HOXB6, HOXB7, HOXB8, HOXB9, HSD17B14, HYKK, INO80E, ITPKB, IZUMO1, KCNJ3, KCTD13, KIAA0930, KLHL26, KLRC1,
KPNB1, KRTCAP2, KXD1, MAGOHB, MAMSTR, MC4R, MTMR3, MTX1, MUC1, MVB12B, MVP, NEDD9, NEO1, NFU1, NPEPPS, NTN5, OPA1, P2RY2, P2RY6, PBX3, PRUNE2, PSMA4, RARB, RASIP1, REX1BD,
RHCG, RIBC2, RPL18, SCAMP3, SEZ6L2, SIRAL2, SLC35G2, SLC38A10, SLC50A1, SMC1B, SMIM13, SPHK2, STAG1, STUM, STYK1, SYT14, TAOK2, THBS3, TLCD3B, TMEM219, TMEM59L, TNKS, TRIM46, UBA52, UPK3A,
UTP25

Genes annotated directly: confidence 2, TIGA (10):
APH1B, CA12, CDK5R2, CRYBA2, CYP27A1, FEV, PRKAG3, RAB8B, WNT10A, WNT6
